# Vascular endothelial cells in Liver

Organism: Homo sapiens
Source: Enrichr library Descartes Cell Types and Tissue 2021
Set type: marker genes of a cell type
Resource: https://descartes.brotmanbaty.org/bbi/human-gene-expression-during-development/

Genes (136):
ADM, NOSTRIN, DIPK2B, FCN3, PVALB, LINC01545, NXF3, VIP, PITPNM3, TSPAN18, RP1, WWTR1-IT1, TP53I11, SPATA18, TMC7, C2CD4B, PCA3, DCST2, PTCHD4, REN, CPNE5, MAN1C1, STAB1, LRRIQ4, BMX,
F8, GABRG3, ACP5, FGF23, CLEC4G, EEF1A1P31, FCN2, ADGRL4, ECSCR, KLHL4, RNU6-501P, GPIHBP1, SLCO5A1, CPXM2, NHSL2, LEMD1-AS1, TM4SF18, ARHGEF15, HECW2, ASB11, BMP2, ZRSR2P1, ZEB1-AS1, PLPP3, SLCO2A1,
CLEC14A, TRPM6, KLF8, PTPRB, RASIP1, DNASE1L3, RAMP3, LDB2, SMAD9, LRRC66, EMCN, CNTNAP3B, DUSP5, PRUNE2, NOS3, FLT1, TSPAN7, NTN4, NTS, SOX17, SNORD118, CCDC39, DLL4, NOTCH4, ADGRF5,
TINAGL1, CFAP206, EEIG1, BRINP1, SLC19A4P, JAM2, FEZ1, HSPG2, ADCY4, OIT3, CLEC4M, CRHBP, RASSF9, EDN1, RTN4RL1, STAB2, TMEM233, CCM2L, NOVA2, AFAP1L1, BTNL9, PDE2A, KDR, IL33, CIMAP1D,
DKK2, EXOC3L1, PLCD4, CLEC4GP1, Y RNA, NETO2, RFPL1, LRIG3, ZNF630-AS1, PLK2, LHFPL2, HSPA12B, IL13RA2, KIF19, KIF17, EGFL7, FLT4, KANK3, MMRN2, SH3RF3, THSD1, BMPER, PTPRN2, MYRIP, TAMALIN,
OLFM1, ACSM1, GALNT18, NTN5, SYCP1, CRACR2B, GNA14, CLEC3B, ACKR5, NUDT10, CHRNA7
